# Caloric restriction and aging

Organism: Homo sapiens
Source: Harmonizome dataset WikiPathways Pathways 2024
Set type: pathway
Association: protein-pathway associations from curated pathways
Measurement: association by literature curation

Genes (8):
- AKT1 (AKT serine/threonine kinase 1)
- IGF1 (insulin like growth factor 1)
- MTOR (mechanistic target of rapamycin kinase)
- NAMPT (nicotinamide phosphoribosyltransferase)
- PPARGC1A (PPARG coactivator 1 alpha)
- PRKAB2 (protein kinase AMP-activated non-catalytic subunit beta 2)
- SIRT1 (sirtuin 1)
- TP53 (tumor protein p53)

Link: https://www.wikipathways.org/pathways/WP4191.html
